PPRC1 (Homo sapiens): relations recorded in curated interaction databases

PPRC1 interacts with CA10 (IntAct/BioGRID) [PMID 26186194, 28514442, 33961781]; CLIC6 (IntAct) [PMID 35914814]; ELOC (IntAct) [PMID 17353931]; ESR2 (IntAct) [PMID 21182203]; MCPH1 (BioGRID) [PMID 29150431]; NCBP1 (IntAct/BioGRID) [PMID 26496610]; NCBP2 (IntAct/BioGRID) [PMID 26382858, 26496610]; NRF1 (BioGRID/HPRD) [PMID 11340167]; PIP4K2A (IntAct/BioGRID) [PMID 28514442, 33961781]; PRKCD (IntAct/BioGRID) [PMID 26496610]; SNRPC (BioGRID) [PMID 33961781]; SRSF7 (BioGRID) [PMID 33961781]; TOP3B (BioGRID) [PMID 35748872]; VIRMA (BioGRID) [PMID 29507755]; ZMYND11 (IntAct) [PMID 35044719]; ZNF460 (BioGRID) [PMID 33961781].